# lipid droplet formation

Organism: Macaca mulatta
Source: Gene Ontology annotations
Aspect: biological process
Evidence codes: IBA biological aspect of ancestor; IEA electronic annotation

A process that results in the assembly, arrangement of constituent parts of a lipid droplet.

Genes annotated directly: involved in, IEA (9):
- AUP1 (AUP1 lipid droplet regulating VLDL assembly factor)
- LDAF1 (lipid droplet assembly factor 1)
- LOC718510
- SMIM22 (small integral membrane protein 22)
- SQLE (squalene epoxidase)
- BSCL2 (BSCL2 lipid droplet biogenesis associated, seipin)
- RAB40C (RAB40C, member RAS oncogene family)
- MOSPD2 (motile sperm domain containing 2)
- DAB2IP (DAB2 interacting protein)

Genes annotated directly: involved in, IBA; IEA (5):
CDS2, FITM2, ZFYVE1, FITM1, CDS1

Identifier: GO:0140042
Synonyms: adiposome formation; lipid body formation; lipid particle formation
Parent terms: is a lipid droplet organization; is a membraneless organelle assembly; part of lipid storage
